Organism: Homo sapiens
Source: Harmonizome dataset CTD Gene-Disease Associations
Set type: disease
Association: gene-disease associations by manual literature curation
Measurement: association by literature curation

Genes (33):
NR3C1, MMP1, VEGFA, TNF, HSD11B2, ADRB1, IL1B, REN, ADRB2, PTGS2, SLC22A2, NPPB, CCL3, POMC, IL6, IL5, ATP2A2, RELA, NFKB1, JUN, STAR, ADRB3, CASP3, NR3C2, AKT1,
NOS2, MYH7, MAPK3, AGT, MAPK1, CCL2, TGFB1, CCN2

Gene set: Ocular Hypertension
Link: http://ctdbase.org/detail.go?type=disease&acc=MESH:D009798
